ZKSCAN8 (zinc finger with KRAB and SCAN domains 8)
Homo sapiens, ChEA3 tissue library, fibroblast

Content: genes co-expressed with the factor in samples of this tissue

Co-expressed genes (300):
DDX17, NUFIP2, SMG1, FEM1B, PEAK1, YOD1, BRD2, CREBZF, MED13, CDKN1B, WDR26, NR2C2, TRA2B, MED13L, RALGAPB, EP300, CHD2, AFF4, GSK3B, FAM241A, NFAT5, HNRNPA1P49, KIAA1328, PCNX1, CDC42EP3P1,
SETD5, CFLAR, BLOC1S6, DYRK1A, TNKS, ZNF24, PABPC4L, WNK1, ATXN1L, RBM12B, MCL1, BTAF1, CH17-472G23.4, MYSM1, SMCR8, SRSF5, WDFY3, RBM33, CDK12, GTF2I, MEX3C, UBR4, ZNF217, MORC4, ZFC3H1,
CHD6, RIC1, TMPPE, TAOK1, SRRM2, TMEM45A, HUWE1, PANK3, KPNA5, NF1, ZNF664, PURB, ARHGAP5, FBXO30, CLN5, FNBP4, SRCAP, SLC25A39P1, NSD1, ACIN1, MECP2, PIP5K1A, NEDD4, RFX7, DNAJC10,
KDM3A, HIPK1, CYSLTR1, UBP1, AK3P5, DDX6, TRRAP, SMAD4, SULT1B1, RP11-635N19.2, FAM53C, TASOR2, MT-ND5, TBC1D8B, ZDBF2, NCKAP1, TANC2, ANKRD17, DNM1P51, POGZ, CNOT1, ATRN, UBXN7, FRK, MACF1,
CFAP54, MAT2A, MIPOL1, OGA, DCAF8, OGT, LRP6, SMG1P1, DENND11, NOPCHAP1, ADAMTSL3, PDPR, SFT2D2, FTO, RBM12, TOP2B, NBPF1, MARF1, YTHDF3, BRD1, ZNF609, SLC2A3P4, RC3H2, ABI2, PARP15,
RBM5, TRIP12, ZBED6, WDPCP, HECTD4, ZBTB39, KMT2D, KMT2A, SP1, KDM2A, ICE1, NUP153, TRIO, ZFYVE9, ARHGAP32, ASXL2, PDE1C, AP1G1, DIDO1, USP24, ANKRD50, ZNF687, HNRNPU, RP11-98J23.1, RP11-193I22.2,
MAP3K12, SZT2, AKAP17BP, WAC, KHDC4, U2AF1, TIGD1, ZZEF1, SETDB1, ENTPD4, RLIM, PBX2, DOCK7, TCF20, PUM1, CTNND1, SOS1, SETD2, UTRN, SMCHD1, TEAD1, ATP2A2, CLASP1, BRAF, MTX3,
HELZ, ORC4, SMG1P3, ATP9B, LENG8, STAG3, CHD8, LATS1, AHSA2P, CREBBP, MAML1, EIF4G3, OR7E100P, UBR5, XPO7, CCDC85C, ZNF532, FAT1, SCAF4, KLF7, MTMR3, TMEM212, SIPA1L1, ZNF507, NUTM2D,
PIK3C2A, TMEM182, FSIP2, CCNG2, EPC2, MTCYBP3, ATM, ZNF776, SAMD11P1, CICP14, VMP1, LRBA, ZC3H11A, MTND4P12, HAPSTR1, PLCG1, ASTN2, TJP1, UBE2H, BNIP3P8, RP11-192H23.4, BLTP1, RANBP2, CRIPTOP6, DIP2B,
PRPF8, C15orf62, MON2, HTT, DDX39B, PATL1, OTUD4, BACH1, TET3, TNKS2, METTL21A, POLR2A, NOTCH2, DMTF1, PPP1R15B, SP3, DPY19L3, SPEN, AMDHD1, MTOR, KANSL1, PRP4K, TAB2, MARCKSL1P1, USP32,
RP11-488L18.4, NCOA6, TNRC6A, ADAR, STRN, ATP11B, BBS5, MEGF11, RBBP6, MTCL2, RP11-17E4.1, RNF169, B4GALNT2, ARHGEF12, CSDE1, SPTAN1, RP11-397P13.6, FBXW11, HNRNPRP1, AFF1, ANKLE2, WDR82, APP, TBX3, CMTM4,
SEC14L1, FAM199X, EXOC6B, PARP6, ANO6, TSPYL4, MIB1, MIER3, DPY19L2P2, MICAL3, CPSF7, ASH1L, KCTD7, BMPR2, SLFNL1, FAM228B, REL, KDM5B, ZNF592, DLG1, ARHGAP35, ATXN2L, AL136097.1, ZNF621, CASC3
